Organism: Sus scrofa
Source: Gene Ontology annotations
Aspect: molecular function
Evidence codes: IBA biological aspect of ancestor; IEA electronic annotation

Genes annotated directly (3):
- FLVCR1: enables, IBA; IEA
- FLVCR2: enables, IBA; IEA
- SLC48A1 (solute carrier family 48 member 1): enables, IEA; IBA

Genes annotated directly: enables, IEA (4):
PGRMC2, ABCC5, SLC46A1, HPX

Further genes annotated to more specific terms (1):
- ABCB6 (ATP binding cassette subfamily B member 6)

GO term: heme transmembrane transporter activity
Enables the transfer of heme from one side of a membrane to the other.
Identifier: GO:0015232
Synonyms: haem transporter activity
Parent terms: is a transmembrane transporter activity
Child terms with annotated genes: ABC-type heme transporter activity (1)
